Organism: Homo sapiens
Source: miEAA, NPInter mature

microRNAs (138):
- hsa-miR-223-3p
- hsa-miR-4265
- hsa-miR-548d-3p
- hsa-miR-30c-2-3p
- hsa-miR-190b-5p
- hsa-miR-551b-3p
- hsa-miR-3155a
- hsa-miR-340-3p
- hsa-miR-548g-3p
- hsa-miR-7-2-3p
- hsa-miR-875-3p
- hsa-miR-455-3p
- hsa-miR-519c-3p
- hsa-miR-4322
- hsa-miR-583
- hsa-miR-449c-3p
- hsa-miR-4282
- hsa-miR-497-3p
- hsa-miR-3145-3p
- hsa-miR-892a
- hsa-miR-556-3p
- hsa-miR-7-1-3p
- hsa-miR-30d-3p
- hsa-miR-338-3p
- hsa-miR-889-3p
- hsa-miR-582-3p
- hsa-miR-532-3p
- hsa-miR-299-3p
- hsa-miR-520d-3p
- hsa-miR-484
- hsa-miR-1237-3p
- hsa-miR-3189-3p
- hsa-miR-569
- hsa-miR-3201
- hsa-miR-186-3p
- hsa-miR-105-3p
- hsa-miR-3182
- hsa-miR-941
- hsa-miR-502-3p
- hsa-miR-609
- hsa-miR-625-3p
- hsa-miR-33b-3p
- hsa-miR-548c-3p
- hsa-miR-624-3p
- hsa-miR-1267
- hsa-miR-548e-3p
- hsa-miR-539-5p
- hsa-miR-16-2-3p
- hsa-miR-485-3p
- hsa-miR-30b-3p
- hsa-miR-1283
- hsa-miR-943
- hsa-miR-1200
- hsa-miR-335-3p
- hsa-miR-612
- hsa-miR-141-3p
- hsa-miR-1305
- hsa-miR-382-3p
- hsa-miR-1299
- hsa-miR-20a-3p
- hsa-miR-30a-3p
- hsa-miR-369-3p
- hsa-miR-767-3p
- hsa-miR-641
- hsa-miR-1468-5p
- hsa-miR-379-3p
- hsa-miR-34b-3p
- hsa-miR-337-3p
- hsa-miR-126-3p
- hsa-miR-217-5p
- hsa-miR-374b-3p
- hsa-miR-100-3p
- hsa-miR-577
- hsa-miR-548a-5p
- hsa-miR-1285-3p
- hsa-miR-1207-3p
- hsa-miR-584-5p
- hsa-miR-181d-5p
- hsa-miR-3185
- hsa-miR-1179
- hsa-miR-4307
- hsa-miR-1303
- hsa-miR-513a-3p
- hsa-miR-195-3p
- hsa-miR-30c-1-3p
- hsa-miR-488-3p
- hsa-miR-1206
- hsa-miR-744-3p
- hsa-miR-646
- hsa-miR-4296
- hsa-miR-498-5p
- hsa-miR-486-3p
- hsa-miR-153-3p
- hsa-miR-548j-5p
- hsa-miR-4311
- hsa-miR-514b-3p
- hsa-miR-374a-3p
- hsa-miR-586
- hsa-miR-410-3p
- hsa-miR-3151-5p
- hsa-miR-1224-3p
- hsa-miR-3180-3p
- hsa-miR-647
- hsa-miR-3133
- hsa-miR-190a-5p
- hsa-miR-1205
- hsa-miR-30e-3p
- hsa-miR-32-3p
- hsa-miR-544b
- hsa-miR-548b-3p
- hsa-miR-3122
- hsa-miR-491-3p
- hsa-miR-411-3p
- hsa-miR-493-3p
- hsa-miR-205-3p
- hsa-miR-548a-3p
- hsa-miR-33a-3p
- hsa-miR-519b-3p
- hsa-miR-3150a-3p
- hsa-miR-3134
- hsa-miR-3163
- hsa-miR-548i
- hsa-miR-136-3p
- hsa-miR-181a-3p
- hsa-miR-448
- hsa-miR-367-3p
- hsa-miR-1261
- hsa-miR-524-3p
- hsa-miR-587
- hsa-miR-656-3p
- hsa-miR-1321
- hsa-miR-3132
- hsa-miR-147a
- hsa-miR-9-3p
- hsa-miR-138-2-3p
- hsa-miR-2110
- hsa-miR-519a-3p
- hsa-miR-181c-3p

microRNA set: IQCK
